# POT1

Organism: Homo sapiens
Source: Harmonizome dataset Pathway Commons Protein-Protein Interactions
Set type: interacting protein
Association: protein-protein associations from low-throughput or high-throughput protein-protein interaction data
Measurement: association by data aggregation

protection of telomeres 1. This gene is a member of the telombin family and encodes a nuclear protein involved in telomere maintenance. Specifically, this protein functions as a member of a multi-protein complex that binds to the TTAGGG repeats of telomeres, regulating telomere length and protecting chromosome ends from illegitimate recombination, catastrophic chromosome instability, and abnormal chromosome segregation. Increased transcriptional expression of this gene is associated with stomach carcinogenesis and its progression. Alternatively spliced transcript variants have been described. [provided by RefSeq, Jul 2008] (NCBI Entrez Gene Database, 25913)

Genes (202):
ABCD1, ACD, ACOT7, ACTB, ACTN4, ACY1, AFAP1L2, AHCY, AHNAK, AIPL1, ALDH1A1, ALDH3A1, AMPD2, ANKMY2, ANXA2, ANXA4, APPL2, ARHGDIA, ARID3B, ARRB1, ATXN2L, BAG3, BCAS2, BIN2, CALD1,
CAMK1D, CCDC32, CCDC9, CCM2, CFL1, CKB, CLIC3, CNST, CORO1A, COX6A2, CPNE3, CPPED1, CREBBP, CRK, CRYGS, CSNK2B, CTC1, CYLC2, CYP4F11, DBN1, DBNL, DCX, DDX19B, DDX3X, DDX3Y,
DEMA1, DNAJB1, DNAJB11, DNPH1, DOK2, DPP3, DPYSL3, ECI1, EEF1D, EIF3G, EIF4B, ENO2, ENSA, EPB41L1, EVL, F5, FAM131B, FBP1, FES, GAMT, GAPDH, GAS2L1, GFPT2, GNMT, GPA33,
GPR52, GRN, HAAO, HLCS, HMOX1, HNMT, HOXA3, HSP90AB1, HSPA1B, IFRD2, IL1RN, ISYNA1, IVL, KHDRBS1, KIAA1191, KRT18, LAMC3, LASP1, LDHA, LDHB, MADD, MAGEA4, MAP4, MAP4K2, MAP7,
MCPH1, MDM2, MICA, MT1X, MVK, MVP, MYO5C, NAP1L1, NCDN, NOL3, NRF1, NUDC, NUDCD2, NXNL1, PACSIN1, PACSIN2, PAGE2, PAGE5, PAK4, PALM, PCBP1, PCMT1, PCP4, PDE1B, PDLIM2,
PEX5, PFKP, PGLS, PGM1, PGM2, PHYHD1, PHYKPL, PIPOX, PLAT, POLDIP3, PPP1R10, PRMT7, PROSER2, PYM1, RASGEF1C, RBKS, RBM14, RECQL4, RGS14, RIF1, RPAP1, RPS19, RPS2, RPS6, RPS7,
RPS8, RPSA, RTN4, S100A7, S100A8, SARS1, SBDS, SERTAD1, SFPQ, SH3BP1, SNCG, SNX22, SPTAN1, STIP1, STN1, STUB1, SULT1B1, SULT1C2, SULT4A1, SYAP1, TAGLN, TBCD, TERF1, TERF2, TERF2IP,
TERT, THRAP3, TINF2, TMPRSS13, TMSB10, TMSB4Y, TNKS, TOMM34, TPI1, TPP1, TRIM16, TRIP10, TUBB2A, TUBB4B, TWF2, UBC, WIPI2, YTHDF1, YTHDF2, YTHDF3, YWHAE, YWHAG, ZBED2, ZBTB49, ZFP36L1,
ZNF32, ZNF790

Link: http://www.ncbi.nlm.nih.gov/gene/25913
